# Cancer stem-like cell, Brain, Glioblastoma

Organism: Homo sapiens
Source: CellMarker 2.0
Tissue: Brain
Condition: Glioblastoma

Marker genes (1):
- CDH5 (cadherin 5): experiment (PMID 23645533)

Papers: CDH5 is specifically activated in glioblastoma stemlike cells and contributes to vasculogenic mimicry induced by hypoxia. Neuro-oncology 2013 (PMID 23645533)
